GO term: riboflavin metabolic process
Species: Homo sapiens
Database: Gene Ontology annotations
Description: The chemical reactions and pathways involving riboflavin (vitamin B2), the precursor for the coenzymes flavin mononucleotide (FMN) and flavin adenine dinucleotide (FAD).
Identifier: GO:0006771
Synonyms: riboflavin metabolism; vitamin B2 metabolic process; vitamin B2 metabolism; vitamin G metabolic process; vitamin G metabolism
Parent terms: is a flavin-containing compound metabolic process
Child terms with annotated genes: riboflavin biosynthetic process (1)
Aspect: biological process
Evidence codes: IBA biological aspect of ancestor; IDA direct assay; TAS traceable author statement

Genes annotated directly (1):
- RFK (riboflavin kinase): involved in, IDA PMID:19641494; TAS; IBA

Genes annotated directly: involved in, TAS (4):
SLC52A3 SLC52A2 FLAD1 SLC52A1
